GO term: intracellular potassium ion homeostasis
Species: Danio rerio
Database: Gene Ontology annotations
Description: A homeostatic process involved in the maintenance of a steady state level of potassium ions within a cell.
Identifier: GO:0030007
Synonyms: cellular potassium ion homeostasis
Parent terms: is a intracellular monoatomic cation homeostasis; is a potassium ion homeostasis
Aspect: biological process
Evidence codes: IBA biological aspect of ancestor

Genes annotated directly (2):
- atp1a3a (ATPase Na+/K+ transporting subunit alpha 3a): involved in, IBA
- atp1b2a (ATPase Na+/K+ transporting subunit beta 2a): involved in, IBA
